Klippel-Feil syndrome 1, autosomal dominant
Homo sapiens, GenCC gene-disease validity submissions

Identifier: MONDO:0007306

Genes (1):
- GDF6 (growth differentiation factor 6): limited (autosomal dominant, Labcorp Genetics (formerly Invitae)) PMID:9880643 PMID:12606286; definitive (autosomal dominant, G2P) PMID:18425797 PMID:19129173
